Organism: Candidozyma auris
Source: Gene Ontology annotations
Aspect: biological process
Evidence codes: IEA electronic annotation

Genes annotated directly (2):
- CJI97_004215: acts upstream of or within, IEA
- B9J08_004152: acts upstream of or within, IEA

GO term: heme oxidation
The chemical reactions and pathways resulting in the loss of electrons from one or more atoms in heme.
Identifier: GO:0006788
Synonyms: haem oxidation
Parent terms: is a heme metabolic process; part of porphyrin-containing compound catabolic process
